Organism: Sus scrofa
Source: Gene Ontology annotations
Aspect: cellular component
Evidence codes: IEA electronic annotation

Genes annotated directly (1):
- KCNQ1 (potassium voltage-gated channel subfamily Q member 1): is active in, IEA

GO term: basolateral part of cell
The region of a cell situated by the cell sides which interface adjacent cells and near the base. Often used in reference to animal polarized epithelial cells.
Identifier: GO:1990794
Parent terms: is a cellular anatomical structure; part of basal part of cell; part of lateral part of cell
